# GATA3 (GATA binding protein 3) (part 8 of 8)

Organism: Homo sapiens
Source: UniBind robust binding sites
Method: ChIP-seq peaks with a well-placed motif match, within 1000 bases of a transcription start site; from most of the collection's experiments

Genes with a site, most supported first, continued:
ENSG00000240666, RPL6P7, AC104472.1, ENSG00000230457, LINC00881, ENSG00000289409, SLC66A1LP, MLF1, MLF1-DT, GFM1, AC080013.3, MFSD1, AC080013.5, AC092943.2, SRP14P5, AC112770.1, ENSG00000243044, LOC105374191, MTND4LP10, ENSG00000242178, ENSG00000231516, HMGN1P8, AC079822.1, ENSG00000241383, AC007849.1,
MYNN, AC078795.1, LRRC34, LRRIQ4, ENSG00000244039, SEC62, FHL1P1, PRKCI, SKIL, SLC7A14-AS1, ENSG00000289233, AC026316.2, LOC102724479, PLD1, ENSG00000287899, ENSG00000279862, LINC02068, EEF1B2P8, EI24P1, EI24P6, RNA5SP147, AC026355.2, LOC105374235, ZMAT3, ZNF639,
AC007823.1, ENSG00000282327, TTC14, TTC14-DT, ENSG00000242068, ENSG00000241473, SOX2-OT, ENSG00000278026, ENSG00000241098, ENSG00000244346, LAMP3, B3GNT5, SNHG33, TVP23CP3, ENSG00000243584, ENSG00000233576, ENSG00000205955, AP2M1, EEF1AKMT4, EEF1AKMT4-ECE2, FAM131A, POLR2H, ENSG00000227509, AC107294.1, AC107294.3,
ENSG00000288576, SENP2, RPL34P10, NMRAL2P, ETV5, LINC02052, HRGP1, EIF4A2, AC112907.3, ENSG00000280270, RTP2, ENSG00000228804, AC068295.1, TPRG1, ENSG00000234076, TMEM207, UTS2B, ATP13A4, ENSG00000229155, ENSG00000232874, LINC02037, LOC124909475, PPP1R2, ENSG00000224769, SDHAP1,
AC024937.3, ARL8BP1, PCYT1A, DYNLT2B, TM4SF19-AS1, ENSG00000272741, RNF168, FYTTD1, ENSG00000232832, ENSG00000290937, ZNF718, SLC26A1, FGFRL1, MAEA, AC147067.1, SLBP, ENSG00000249047, RN7SL589P, RNF4, TNIP2, SH3BP2, NOP14, GRK4, HTT, HTT-AS,
DOK7, LRPAP1, ENSG00000280310, ENSG00000288588, WFS1, MRFAP1, MRFAP1L2, LINC02482, BLOC1S4, TADA2B, CFAP184, GRPEL1, ENSG00000245468, PSAPL1, AC097381.3, SLC2A9-AS1, ENSG00000289865, AC007370.1, RAB28, LINC01097, NKX3-2, ENSG00000250634, AC006296.2, C1QTNF7-AS1, CC2D2A,
CD38, NCAPG, LCORL, ENSG00000289849, MIR573, ENSG00000251638, ANAPC4, SLC34A2, ENSG00000248340, ENSG00000251325, LOC100533708, PCDH7, AC093689.1, SEC63P2, LOC651644, ARAP2, ARAP2-AS1, AC093746.1, RPL21P45, PGM2, PSME2P4, RNA5SP158, TLR10, MIR574, WDR19,
ENSG00000249207, ENSG00000249019, RN7SL558P, N4BP2, ENSG00000205794, LINC02265, PHOX2B, PHOX2B-AS1, LINC00682, SLC30A9, AC106052.1, ENSG00000248283, RN7SL193P, AC096586.2, AC096586.1, LOC100419154, ATP10D, ENSG00000286294, TEC, SLC10A4, RNU5E-3P, OCIAD2, SNORA26, DANCR, LOC107986281,
MIR4449, RASL11B, SCFD2-AS1, COMMD5P1, RNU6-410P, EXOC1, PAICS, POLR2B, AC111197.1, LINC02271, LINC02232, ENSG00000285711, EPHA5, EPHA5-AS1, RNU1-63P, ENSG00000227725, MTND2P41, TMPRSS11BNL, ENSG00000291282, YTHDC1, TMPRSS11E, UGT2B15, ENSG00000248547, ENSG00000249985, AC021146.12,
ENSG00000249735, ENSG00000250828, UGT2B4, UGT2A2, SULT1B1, RNU6-784P, AC009570.1, RASSF6, CXCL1, PPBPP2, ENSG00000249942, ART3, LOC124900891, RPL36AP18, CCDC158, SOWAHB, RNU6-1187P, CCNG2, PAQR3, ENSG00000249307, PRDM8, ENSG00000284516, RPL7AP26, SCD5, ENSG00000250677,
COQ2, ABRAXAS1, AC104063.1, WDFY3-AS1, WDFY3, WDFY3-AS2, ENSG00000284968, SCPPPQ1, SPP1, RPL31P24, RNU6-112P, HERC6, HERC5, FAM13A, RNA5SP164, ENSG00000250496, ADH5, LOC100507053, ADH6, MTTP, TRMT10A, C4orf54, DAPP1, DYNLL1P6, AC097459.1,
ENSG00000251636, BANK1, ENSG00000250651, BDH2, CXXC4, AC004063.1, PPA2, INTS12, LOC101929577, PAPSS1, CYP2U1, AC004067.1, PLA2G12A, ENSG00000288913, RNF14P2, RNU6-205P, AP1AR, ENSG00000260526, TIFA, AC106864.1, AC104779.1, LOC105377378, ENSG00000251308, ENSG00000250272, AC093765.4,
RNU6-119P, ENSG00000228358, ENSG00000288921, METTL14, METTL14-DT, LINC02502, RNU6-948P, BBS7, BBS7-DT, TRPC3, ADAD1, IL21, RPL21P50, LINC02516, FAT4, ENSG00000248491, AC108052.1, EEF1A1P35, AC105362.1, ENSG00000248397, RN7SL382P, NDUFC1, NAA15, ENSG00000286320, ENSG00000273472,
LINC02432, RPL5P13, ENSG00000250835, AC097658.3, ENSG00000278943, RNU1-44P, ENSG00000248764, AC097450.1, AC108168.1, RPS3A, SNORD73A, FHIP1A, GATB, LINC02273, AC079340.1, ENSG00000231841, AC093599.1, PLRG1, RNU2-66P, ENSG00000250910, ENSG00000250398, LOC105377503, MTND4P8, ENSG00000249127, MTCO3P9,
GUCY1B1, AC096736.1, AC093817.2, GASK1B-AS1, NUDT19P5, LOC101928007, ENSG00000249901, PPID, RNU6-128P, PSME2P3, TMA16, ENSG00000248162, TRIM61, LINC01179, SPOCK3, ENSG00000270336, LOC124900181, AC080188.1, RNU6-853P, CBR4, ENSG00000251445, SH3RF1, ENSG00000249525, RPL5P11, ENSG00000286039,
ENSG00000288776, AC116616.1, WDR17, ENSG00000289520, AC097518.1, AC108169.1, ENSG00000249460, AC084741.1, MIR1305, RN7SKP67, WWC2, WWC2-AS2, WWC2-AS1, ENSG00000249096, CENPU, ENSG00000289139, SNX25, CFAP97, LRP2BP, CCDC110, ENSG00000249679, TLR3, CYP4V2, FLJ38576, ENSG00000250658,
LINC02492, LOC107986337, PLEKHG4B, ENSG00000248925, PDCD6, PDCD6-AHRR, ZDHHC11B, LOC124906471, SLC6A19, ENSG00000279908, ENSG00000188002, SDHAP3, NDUFS6, AC126768.1, AC126768.2, ENSG00000250529, LINC01018, NSUN2, SRD5A1, FASTKD3, ENSG00000278877, AC091932.1, AC027335.1, ENSG00000278874, AC012640.3,
ANKRD33B, ENSG00000278865, ENSG00000279979, DAP, DAP-DT, RPS23P5, ENSG00000287581, LOC124900945, RNA5SP178, RETREG1-AS1, BASP1, LINC02217, ENSG00000248337, LINC02223, LOC124900199, AC106744.1, CDH12, ENSG00000287471, ENSG00000249289, ENSG00000250099, LOC100420990, RPL19P11, AC113386.1, RNU6-358P, MIR4279,
ENSG00000251062, ENSG00000250672, RN7SL37P, CPLANE1-AS1, RNU6-1190P, EGFLAM-AS5, LIFR-AS1, MIR3650, AC010425.1, OSMR, ENSG00000249740, CFAP53P1, ENSG00000288911, SNORD72, ENSG00000270513, ENSG00000286656, ENSG00000289206, ENSG00000249888, ENSG00000188850, TMEM267, AC114956.3, MRPS30, MRPS30-DT, EMB, AC008808.1,
LINC02106, PELO-AS1, ITGA2-AS1, RPL13AP13, NDUFS4, SNX18, GZMK, AC034238.2, MCIDAS, CCNO, CCNO-DT, LOC100419851, AC008914.1, RNU6ATAC2P, ENSG00000248727, AC008937.1, ENSG00000289152, LINC02225, GAPT, ENSG00000248475, PDE4D-AS1, ENSG00000276214, ZSWIM6, ENSG00000288936, LINC03122,
DIMT1, IPO11, LRRC70, ENSG00000236068, RGS7BP, SREK1IP1, CWC27, AC010359.3, LOC105379003, LOC101928819, ENSG00000273860, CENPH, ENSG00000280187, MARVELD2, GTF2H2C, ENSG00000249981, ENSG00000250387, BDP1, ENSG00000285804, AC008972.1, TMEM171, ANKRA2, UTP15, LINC02122, HEXB,
ENSG00000289639, AC116337.4, CERT1, POLK, POC5, ENSG00000251078, SAP18P1, ENSG00000248127, F2RL2, F2R, ENSG00000225407, ZBED3, ZBED3-AS1, PDE8B, AC108482.1, RNU6-183P, SCAMP1-AS1, ENSG00000250330, HOMER1, LOC124901013, ZCCHC9, CKMT2-AS1, SSBP2, RPS23, RPL5P16,
ST13P12, RN7SKP295, RNU6-620P, AC010595.1, AC109492.1, ENSG00000289184, ENSG00000250156, ENSG00000250705, LOC102724637, AC099554.1, ADGRV1, AC123595.1, AC123595.2, ENSG00000250049, ENSG00000249776, AC026780.2, CCT7P2, ENSG00000248528, NR2F1-AS1, NR2F1, ENSG00000287447, GGCTP1, CAST, ENSG00000227836, LOC100289037,
AC122697.1, ENSG00000249135, PSME2P1, MTCO2P24, AC008522.1, ENSG00000248236, ENSG00000248928, FAM174A, FAM174A-DT, ENSG00000249495, RN7SKP68, RNA5SP189, ENSG00000272523, AC008871.1, MIR548F3, TSLP, NREP-AS1, ENSG00000224032, SNORA13, HMGB3P16, APC, SRP19, REEP5, DCP2, MCC,
KCNN2, TRIM36, HMGN1P15, FEM1C, ENSG00000251118, COMMD10, ENSG00000271918, ZNF474-AS1, SNCAIP, ENSG00000272139, AC008669.1, SNX24, AC113398.2, ZNF608, AC109471.1, AC116362.2, C5orf63, ENSG00000214743, CHSY3, ENSG00000224431, SLC22A4, IRF1, RAD50, TH2LCRR, SHROOM1,
AFF4, ENSG00000279691, LOC101060035, C5orf15, LINC01843, DDX46, C5orf24, TXNDC15, DCANP1, RNU6-1148P, ENSG00000120709, REEP2, ETF1, ENSG00000289155, CTNNA1-AS1, MATR3, RN7SKP64, MZB1, UBE2D2, AC113361.1, CXXC5, AC008667.3, AC008667.4, PURA, LOC124900193,
ENSG00000251453, TMCO6, PCDHA3, AC005609.5, PCDHA4, PCDHA11, PCDHA13, ENSG00000278901, PCDHAC2, AC010223.1, PCDHB2, PCDHB7, PCDHB8, ENSG00000279472, PCDHGB3, AC008781.3, DIAPH1-AS1, PCDH12, RNF14, ENSG00000285366, RNU7-156P, KCTD16, ENSG00000249363, JAKMIP2-AS1, AC011352.1,
AC011352.3, MARCOL, SPINK13, SPINK9, FBXO38, ENSG00000247199, RNU6-732P, RN7SKP145, HMGXB3, TIGD6, ENSG00000254333, RBM22, SMIM3, GM2A, MIR6499, GLRA1, LINC01470, SAP30L, SAP30L-AS1, MIR3141, AC010476.2, ENSG00000254246, CYFIP2, ENSG00000253653, AC025437.4,
AC025437.5, AC025437.3, AC091979.2, EBF1, LINC02202, ENSG00000279204, LINC01847, TTC1, SLU7, ENSG00000253978, ENSG00000248222, ENSG00000279752, C5orf58, KCNIP1, KCNIP1-AS1, ENSG00000253348, RANBP17, LOC124900201, NEURL1B, ENSG00000253683, DUSP1, AC110011.1, ENSG00000254328, SNORA74B, LINC01484,
NSG2, AC025752.1, NOP16, HIGD2A, ENSG00000280139, AC113391.2, ZNF346, LMAN2, TMED9, ENSG00000249849, RMND5B, GMCL2, HNRNPAB, ENSG00000289390, AC008659.1, CLK4, CBY3, MAML1, SQSTM1, MRNIP, MRNIP-DT, MGAT1, ENSG00000280161, ZFP62, OR2V1,
ENSG00000247049, ENSG00000287265, FOXC1, GMDS-DT, MIR4645, ENSG00000272277, RNA5SP201, LINC02525, ENSG00000288840, PSMG4, SLC22A23, ENSG00000270504, RPS25P7, ENSG00000217566, ECI2, ECI2-DT, AL136309.4, RPP40, LYRM4-AS1, FARS2, LYRM4, FARS2-AS2, NRN1, LY86-AS1, ENSG00000279368,
GCNT2P1, SMIM13, AL139807.1, AL157373.2, RANBP9, AL353152.2, LINC01108, ENSG00000271888, ENSG00000287626, AL137003.2, STMND1, RNU6-263P, ID4, ENSG00000227803, AL022170.1, SCGN, ENSG00000290217, H2BC2P, H2AC2P, SLC17A2, TRIM38, H3C1, ENSG00000291336, ENSG00000216331, H2AC8,
H4C6, H3C8, H2AC10P, H2BC10, ENSG00000290789, BTN3A2, HCG11, ENSG00000287966, H2BC11, H4C9, ENSG00000290032, ZNF204P, H2BC14, H2AC14, H2BC15, H2BC17, RPLP2P1, AL121944.1, ENSG00000219392, ZSCAN16, AL358933.1, ZSCAN16-AS1, ENSG00000280107, SCAND3, SCAND3-AS1,
OR2W1-AS1, OR2P1P, OR2J2, OR2H1, RPS17P1, ENSG00000225864, TRIM31, TRIM39, ENSG00000224372, ENSG00000228415, NRM, RPL7P4, MDC1, AL662797.1, LINC00243, VARS2, HCG22, ENSG00000222895, ENSG00000228432, HLA-B, AL671883.3, MICA, MICB, MICB-DT, LST1,
NCR3, PRRC2A, ENSG00000289375, APOM, BAG6, LY6G5B, ABHD16A, MSH5, MSH5-SAPCD1, LSM2, ENSG00000289637, NEU1, C2, ZBTB12, WHR1, DXO, RNA5SP206, FKBPL, GPSM3, ENSG00000225914, RNU6-603P, HLA-DRB6, ENSG00000235040, AL645941.3, RGL2,
ENSG00000289100, BAK1, ITPR3, MIR3934, UQCC2, PACSIN1, SPDEF, ILRUN-AS1, RNY3P15, ANKS1A, ZNF76, CLPS, LHFPL5, CDKN1A, DINOL, MTCH1, RNF8, ENSG00000229559, MIR4462, ANKRD18EP, DAAM2, MOCS1, TUBBP9, LRFN2, TSPO2,
APOBEC2, TREML2, FRS3, ENSG00000124593, TRERF1, ATP6V0CP3, RPL7L1, PTCRA, RRP36, DNPH1, ZNF318, ENSG00000287055, ABCC10, XPO5, POLH, ENSG00000203362, MRPL14, SLC29A1, MIR4647, SPATS1, ENSG00000279076, LOC100420052, RUNX2, ENSG00000271857, RNU1-105P,
EEF1A1P42, GLYATL3, CRISP3, ENSG00000225613, IL17A, LOC128092246, CILK1, FBXO9, LINC01564, LRRC1-DT, ENSG00000224984, HMGCLL1, BEND6, ENSG00000276576, PRIM2, LOC101927293, KHDRBS2, RPL9P18, LOC100420211, COL19A1, LOC105377848, FAM135A-AS1, NDUFAB1P1, AL096709.1, ENSG00000279289,
LOC100422453, MIR4282, ENSG00000226840, OOEP, OOEP-AS1, ENSG00000235174, ENSG00000290002, EEF1A1, ENSG00000223967, SENP6, IMPG1, MEI4, PHIP, AL356776.2, HMGN3, HMGN3-AS1, LCA5, AL391840.3, RPL35AP18, BCKDHB, AL122017.1, TPBG, ENSG00000286875, PGM3, RWDD2A,
ENSG00000280232, ENSG00000271793, SNHG5, ORC3, LOC124901528, CNR1, LOC124901358, PM20D2, PM20D2-AS1, CASP8AP2, LOC644269, ENSG00000289988, ENSG00000288085, KRT18P50, AL033379.1, GPR63, NDUFAF4, POU3F2, PNISR, ENSG00000228506, ENSG00000216378, ENSG00000217120, ENSG00000218173, ENSG00000271099, ENSG00000286084,
AL022067.1, CRYBG1, SEC63, ENSG00000272476, RPL3P7, AFG1L, RNU6-653P, CCDC162P, MICAL1, SLC22A16, ENSG00000217041, CDK19, AMD1, GTF3C6, RPF2, SLC16A10, LOC124901497, LNCPOIR, FRK, ENSG00000218428, TSPYL1, ENSG00000289304, NUS1, ENSG00000289372, ENSG00000225549,
MCM9, AL137009.1, TBC1D32, ENSG00000275339, AL512283.3, SMPDL3A, ENSG00000285691, TRDN, HEY2, YAP1P3, LOC100287856, RPL17P23, KIAA0408, MTCL3, THEMIS, AL034349.1, PTPRK, ENSG00000289190, RNU4-18P, MIR548H5, TAAR6, VNN2, RBM11P1, AL591115.1, MIR3662,
COX5BP2, PDE7B-AS1, MTFR2, MAP3K5, IFNGR1, ENSG00000226004, ENSG00000229922, PERP, SMIM28, ENSG00000218499, CCDC28A-AS1, ABRACL, ENSG00000287820, RNA5SP220, ENSG00000234147, AL023581.1, RNA5SP221, ENSG00000278206, PHACTR2, ENSG00000257065, LTV1, SF3B5, ENSG00000288551, ADGB, AL138916.2,
LUADT1, SAMD5, AL445123.2, TAB2, RNU7-3P, PPIL4, GINM1, LRP11, RAET1E-AS1, RAET1E, ENSG00000285991, ULBP1, ENSG00000231120, ENSG00000213089, CCDC170, ENSG00000226193, LINC02840, ENSG00000217372, TIAM2, AL391863.2, LOC124901447, DYNLT1, SYTL3, LINC02901, FNDC1-IT1,
HNRNPH1P1, WTAP, MRPL18, TCP1, MAS1, ENSG00000287656, ENSG00000292246, MAP3K4-AS1, AL133538.1, ENSG00000216624, CEP43, ENSG00000287594, ENSG00000289838, KIF25, ENSG00000234647, AL136099.1, ENSG00000223485, AL596442.2, ENSG00000227508, PDCD2, LOC105375118, SUN1, ZFAND2A, ZFAND2A-DT, AC104129.1,
MIR4655, MAD1L1, CHST12, MIR4648, CARD11, AC024028.1, AC073316.1, RPL21P72, LINC02983, USP42, FAM220A, SMIM10L3, RAC1, GRID2IP, ZNF316, C1GALT1, AC006042.4, GLCCI1, ENSG00000229970, NXPH1, LOC124901860, AC004879.1, PHF14, ENSG00000224667, AC006458.1,
BZW2, ENSG00000283321, MIR1302-6, AC003986.3, SP4, DNAH11, RNA5SP227, TOMM7, ENSG00000286703, NUP42, GPNMB, SNORD65C, IGF2BP3, CCDC126, ENSG00000228953, FAM221A, AC006026.3, ENSG00000231328, LOC107986777, ENSG00000234999, CYCS, ENSG00000290106, SKAP2, HOXA1, HOTAIRM1,
ENSG00000276528, HOXA7, HOXA11, HOXA11-AS, ENSG00000273961, ENSG00000278020, AC004080.2, JAZF1, ENSG00000234336, ENSG00000235669, PRR15, ENSG00000223813, ENSG00000225264, DPY19L2P3, ENSG00000227014, AC007285.2, AC007036.3, SLC25A5P5, ANLN, MATCAP2, ENSG00000290087, NME8, STARD3NL, TRGV4, TRGV2,
YAE1-DT, YAE1, ENSG00000106540, AC004837.3, RALA, AC004837.4, ENSG00000213721, PSMA2, MRPL32, ENSG00000256646, PGAM2, AC017116.1, NPC1L1, PPIA, PURB, SNHG15, NACAD, AC073968.2, SEPTIN7P2, IGFBP1, AC073115.1, UPP1, AC020743.2, ENSG00000290114, VSTM2A,
SEC61G, SEC61G-DT, ENSG00000218586, LANCL2, SNORA15, ENSG00000223559, ENSG00000213650, TRIM60P16, ENSG00000230764, VN1R28P, SAPCD2P2, ZNF716, ENSG00000276650, BNIP3P11, AC073349.4, MTDHP1, ENSG00000152926, ERV3-1, ENSG00000282381, RNU6-912P, VKORC1L1, ASL, CRCP, ENSG00000290090, TPST1,
LINC00174, LINC03011, KCTD7, ENSG00000284461, LOC100996437, ENSG00000289015, ENSG00000289177, GTF2IRD1P1, ENSG00000230295, TMEM248, MIR4650-1, LOC100967223, BAZ1B, TBL2, ABHD11, ELN-AS1, LAT2, CLIP2, ENSG00000287815, AC211433.2, HIP1, YWHAG, UPK3B, PTPN12, RSBN1L,
APTR, RPL13AP17, MAGI2, MAGI2-AS3, RPL10P11, RN7SL35P, CD36, ENSG00000289996, RNA5SP235, SEMA3A, LINC03017, SOCS5P1, RUNDC3B, DBF4, SLC25A40, ADAM22, STEAP1, CDK14, PTP4A1P3, LINC02932, LRRD1, KRIT1, CDK6-AS1, SAMD9, VPS50,
GNGT1, GNG11, CASD1, PON3, MIR591, SLC25A13, SDHAF3, TECPR1, RPS3AP26, MIR3609, ARPC1A, ENSG00000284292, LOC105375421, PDAP1, BUD31, PTCD1, CPSF4, ATP5MF, ATP5MF-PTCD1, CYP3A51P, ENSG00000273407, OR2AE1, GJC3, AC004522.3, ZKSCAN1,
COPS6, MCM7, AP4M1, TAF6, AC073842.2, TRAPPC14, PMS2P1, ENSG00000272752, ENSG00000290682, MIR6840, ENSG00000289690, ENSG00000289691, MEPCE, PPP1R35, PPP1R35-AS1, TSC22D4, FBXO24, SLC12A9, SLC12A9-AS1, SERPINE1, AP1S1, PLOD3, ZNHIT1, CUX1, ENSG00000239969,
ALKBH4, LRWD1, POLR2J, DPY19L2P2, DNAJC2, KMT2E, ENSG00000239569, RINT1, NAMPT, NAMPT-AS1, LARP1BP2, CCDC71L, HBP1, RPL37AP6, LOC124901861, DNAJB9, THAP5, LOC100421901, AC073326.2, ZNF277, SMIM30, ENSG00000289630, ENSG00000270997, TES, ENSG00000279086,
ENSG00000231210, ENSG00000235945, ENSG00000287829, ENSG00000270516, AC004946.1, TSPAN12, ENSG00000227371, FEZF1, FEZF1-AS1, ENSG00000223595, RNU6-296P, ENSG00000289345, ASB15, ASB15-AS1, LINC03043, GRM8, LRRC4, AC018635.2, PRRT4, ENSG00000280828, RNA5SP242, RNA5SP243, FLNC-AS1, ENSG00000242162, ENSG00000241102,
SMO, ENSG00000239919, UBE2H, ENSG00000244036, KLHDC10, SSMEM1, ENSG00000270992, CPA4, CPA1, CEP41, MEST, LINC00513, MIR29B1, MIR29A, RNU6-1010P, CHCHD3, RNU6-92P, LRGUK, AGBL3, AC083870.1, CYREN, AC083862.3, WDR91, STMP1, TRPC6P8,
AKR1D1, ENSG00000234658, RPL17P28, ZC3HAV1, IFT56, TBXAS1, HIPK2, PARP12, SLC37A3, RAB19, RNU4-74P, SSBP1, WEE2-AS1, TRBV4-2, TRBV8-1, TRBV6-4, ENSG00000239944, TRBV10-2, TRBV5-6, TRBV11-3, TRBV12-5, ENSG00000288882, ENSG00000244273, PRSS2, TRBJ1-4,
TRBJ1-3, TRBJ1-5, TRBJ1-2, ENSG00000290099, CLCN1, EPHA1, TAS2R62P, ENSG00000239967, ENSG00000183122, ENSG00000274127, LOC124901766, CUL1, AC005229.4, ZNF425, RN7SL521P, ENSG00000288997, ZNF767P, REPIN1-AS1, LOC728743, EIF2AP2, TRPC6P3, GIMAP2, GIMAP1, GIMAP1-GIMAP5, KCNH2,
NOS3, ENSG00000241456, CRYGN, ENSG00000239911, GALNTL5, XRCC2, ACTR3B, ENSG00000289146, LOC105375594, CNPY1, AC009403.3, RNF32, RNF32-DT, UBE3C, DNAJB6, ENSG00000289418, ENSG00000229435, FBXO25, AC100810.3, MIR596, LOC105377779, ARHGEF10, AC245164.2, AC087369.2, AC018398.1,
AF287957.1, LOC124901872, AC087269.3, MFHAS1, ENSG00000253887, TNKS, MSRA, LOC101929269, FAM167A, NEIL2, ENSG00000227203, ENSG00000290828, LONRF1, SGCZ, ZDHHC2, RNA5SP256, PCM1, ASAH1, ENSG00000245281, RPL10AP11, ENSG00000278886, CSGALNACT1-AS1, INTS10, ENSG00000253866, LINC03023,
LINC02153, NUDT18, BMP1, PIWIL2, ENSG00000254064, CCAR2, BIN3, LOC105379321, RHOBTB2-AS1, CHILL1, RNU4-71P, MIR6841, AC107373.2, KCTD9, CDCA2, AC011726.3, PNMA2, DPYSL2, MIR3622B, ENSG00000279302, MIR3622A, RNU6-1276P, ESCO2, AC025871.3, KIF13B,
ENSG00000254086, ENSG00000279041, GTF2E2, SUMO2P16, NRG1-IT1, AC067838.1, AC124290.2, ERLIN2, LOC102723701, BRF2, ENSG00000280064, AC069120.1, AC067817.2, PLEKHA2, AC087518.1, AC022733.2, ENSG00000289853, ENSG00000253396, KAT6A, AC103724.3, DKK4, VDAC3, SMIM19, RNF170, HOOK3,
MIR4469, FNTA, RNU1-124P, ENSG00000253884, LOC105375814, SPIDR, UBE2V2, AC113139.1, ENSG00000274295, LINC02984, AC100821.2, MRPL15, MOS, CHCHD7, PLAG1, TOX-DT, TOX, ENSG00000226301, RAB2A, ENSG00000251396, AC068389.1, AC068389.2, CLVS1, ENSG00000254120, PDE7A,
ENSG00000272192, CRH, ADHFE1, ENSG00000285791, AC009879.4, ENSG00000253623, MYBL1, VCPIP1, C8orf44-SGK3, PPP1R42, RNA5SP268, ARFGEF1, ARFGEF1-DT, CPA6, LACTB2-AS1, STAU2-AS1, LY96, AC087627.1, ENSG00000253712, ZFHX4, PEX2, ENSG00000288756, ENSG00000253919, MRPS28, ENSG00000276418,
ENSG00000260317, AC022778.1, ENSG00000253677, ENSG00000253374, ENSG00000254195, LOC107986954, ENSG00000227753, RMDN1, IARS2P1, ENSG00000250962, AC090578.2, RPSAP74, RIPK2, RNU6-925P, RNA5SP273, AC087439.1, MIR4661, RN7SKP231, LOC105375638, AC016885.2, AC084346.1, FSBP, RAD54B, AC023632.5, LOC100286997,
AC068189.1, PLEKHF2, CFAP418-AS1, UQCRB-AS1, ERICH5, ENSG00000237704, MIR599, MIR875, AC018442.2, ENSG00000253395, ENSG00000253355, AP001330.4, ENSG00000282989, RRM2B, ENSG00000246263, ENSG00000253923, KLF10, ENSG00000253669, AZIN1, ENSG00000253320, MTCO2P4, CTHRC1, ENSG00000288945, ENSG00000251003, AC091010.1,
RNA5SP275, EIF3E, EMC2, NUDCD1, ENY2, RNA5SP276, AC105177.1, RAD21-AS1, ENSG00000254247, ENPP2, DSCC1, SNTB1, ENSG00000272502, LINC02855, ZHX2, ENSG00000272384, TBC1D31, SACK1A-AS1, ZHX1, LOC392266, NTAQ1, RN7SKP155, FER1L6-AS2, LOC101927588, TMEM65,
RNF139, RNF139-DT, NDUFB9, TATDN1, MTSS1, NSMCE2, WASHC5, RN7SL329P, AC024681.2, AC084116.2, AC104370.1, LOC105375754, MIR1204, LOC124902022, LOC101927798, AC105180.2, ZFAT, ENSG00000279518, TRAPPC9, CHRAC1, DENND3-AS1, LINC01300, AC103758.1, AP006547.1, SLURP1,
LYNX1, ENSG00000243328, GLI4, TOP1MT, RHPN1, RHPN1-AS1, ZC3H3, RN7SKP175, AC067930.8, ENSG00000255050, NAPRT, ENSG00000279605, EEF1D, TIGD5, ENSG00000254812, SACK1H, PARP10, ADCK5, TONSL, SLC33A2, AC084125.3, ENSG00000255000, DOCK8-AS1, KANK1, AL161725.2,
DMRT2, RN7SL592P, ENSG00000289552, RFX3, ENSG00000288963, AL137071.1, SLC1A1, INSL4, BRD10, MIR4665, ENSG00000237274, LINC02851, AL354707.1, ENSG00000288042, ENSG00000214121, ENSG00000289185, ZDHHC21, AL512643.2, ENSG00000215237, ENSG00000291185, TTC39B, PSIP1, BNC2-AS1, ENSG00000231909, SMNP,
KLHL9, MTAP, ENSG00000264545, CDKN2B, LINC01241, AL356133.2, TEK, MOB3B, ENSG00000285103, MTATP6P30, MTCO3P30, ACO1, B4GALT1, B4GALT1-AS1, AQP7, ENSG00000234122, PTENP1, PTENP1-AS, TRBV26OR9-2, UBE2R2, UBAP1, ENSG00000227383, DNAI1, FAM219A, ENHO,
CNTFR, RPP25L, SYF2P2, ENSG00000244213, TESK1, ENSG00000288586, SIT1, RN7SL22P, TPM2, TLN1, CREB3, MIR6853, TMEM8B, ENSG00000276730, RNU4-53P, RNF38, MELK, ENSG00000288571, LOC105376030, ZCCHC7, LOC105376034, POLR1E, TRMT10B, EXOSC3, SLC25A51,
SHB, ENSG00000291061, ENSG00000176007, ENSG00000243085, LOC105376060, FAM88B, LERFS, MIR4477B, RNU6-820P, PRKACG, CFAP95, CFAP95-DT, MAMDC2, C9orf85, LOC100420008, ENSG00000278040, PCSK5, AL353637.2, CEP78, ENSG00000289440, ENSG00000270627, ENSG00000260564, ENSG00000237072, TLE1, RPS2P34,
ENSG00000290551, ENSG00000278988, RPS6P12, RASEF, AL499602.1, QNG1, UBE2V1P10, ENSG00000165121, ISCA1, AL353613.1, GAS1, CTSL, ENSG00000276535, SPIN1, NXNL2, MIR4289, SECISBP2, ENSG00000231799, LINC03062, ENSG00000229694, AL158071.4, CENPP, NOL8, OGN, MIR4670,
IPPK, ZNF484, ENSG00000226668, ENSG00000291169, FAM120A, ENSG00000289031, ENSG00000286203, MIRLET7F1, MIRLET7A1, AL161729.2, PTCH1, RNU6-1160P, PRXL2C, ZNF782, CTSV, GAS2L1P2, ENSG00000254633, MIR1302-8, TMOD1, TSTD2, NCBP1, AL162385.2, TRMO, AL499604.1, AL354726.1,
TRIM14, MIR6854, SEPTIN7P7, LOC105376174, SEC61B, ALG2, STX17, ENSG00000255145, TMEFF1, ALDOB, RNA5SP291, OR13C8, OR13C9, FSD1L, FKTN, FKTN-AS1, TAL2, ENSG00000228143, ENSG00000226825, KLF4, RN7SL659P, LOC100288416, PALM2AKAP2, TXN, RNU6-1039P,
RN7SL430P, HSDL2, INIP, SNX30, SNX30-DT, ENSG00000271631, RGS3, ENSG00000282897, PDCD2P1, KIF12, AL138895.1, ENSG00000235797, ENSG00000230284, AL691420.1, LOC101928797, TLR4, ENSG00000285082, LOC105376244, ENSG00000289736, ENSG00000234782, FBXW2, B3GALT9, AL513122.2, NDUFA8, MORN5,
LHX6, OR1J4, OR1N2, OR1L8, AL390774.2, LOC613206, AL354979.1, ENSG00000289285, GOLGA1, SCAI, PPP6C, HSPA5, HSPA5-DT, ENSG00000287782, RN7SL30P, LOC101929116, ENSG00000279137, ENSG00000288995, ZBTB34, AL450263.1, SLC2A8, STXBP1, TOR2A, FPGS, EEIG1,
PTGES2, PTGES2-DT, GOLGA2, SWI5, DYNC2I2, SET, ENSG00000234705, ZDHHC12, ENSG00000223478, ZER1, TBC1D13, SPOUT1, LRRC8A, DOLPP1, AL592211.2, AL161785.2, ENSG00000204055, IER5L, LOC124900275, TOR1A, C9orf78, USP20, ENSG00000224988, ENSG00000288924, AL136141.1,
RPL37P17, QRFP, FIBCD1, LAMC3, PRRT1B, MED27, TTF1, AK8, SPACA9, TSC1, GFI1B, RNU7-21P, SNORD36A, SNORD36C, SURF4, AC002101.1, DBH, BRD3OS, BX649601.1, FCN1, PAEP, NACC2, QSOX2, DNLZ, SNAPC4,
C9orf163, DIPK1B, CCDC183, SAPCD2, SSNA1, ANAPC2, SLC34A3, NELFB, NRARP, EXD3, ZMYND19, ARRDC1-AS1, ENSG00000159247, MT-ND2, MT-CO3, PLCXD1, CSF2RA, IL3RA, P2RY8, ARSD, ENSG00000228459, MTCYBP12, MTND6P12, MIR4770, PNPLA4,
ENSG00000285679, MIR651, AC003685.1, ENSG00000232111, RN7SKP290, LOC105373133, AC079171.1, BMX, ACE2, LOC124905268, CA5B, AP1S2, ENSG00000238178, TXLNG, ENSG00000214322, ENSG00000237836, PHEX, SAT1, LOC124900492, LOC100288233, POLA1, TASL, ENSG00000229331, DMD, SRSF2P1,
RNU6-49P, RPGR, TSPAN7, MED14, ENSG00000234636, GPR34, RNU6-1124P, ENSG00000236751, ZNF674-AS1, ZNF674, JADE3, RGN, ENSG00000288759, NDUFB11, RBM10, CDK16, ZNF41, ENSG00000235636, SYN1, RPL7P57, RBM3, AC115618.1, AC115618.2, ENSG00000279528, AC231533.1,
ENSG00000279155, ENSG00000288053, GPKOW, ENSG00000279422, PPP1R3F, ENSG00000286181, ENSG00000290184, MIR532, MIR188, AKAP4, CCNB3, FAM156A, MIR6895, KDM5C, MPV17L2P1, HUWE1, PHF8, TSR2, VCF2, MAGEH1, MIR4536-2, MIR4536-1, KLF8, ZXDB, ZXDA,
LINC01278, LAS1L, MSN, AL034397.2, EDA2R, AWAT1, LOC105373244, DLG3-AS1, IL2RG, ENSG00000285171, ENSG00000224208, NHSL2, CITED1, HDAC8, ENSG00000285547, CHIC1, MAP2K4P1, JPX, ENSG00000274430, ENSG00000276784, MAGEE2, MIR384, TAF9B, GPR174, SH3BGRL,
HMGN5, HDX, ENSG00000270446, DIAPH2, ENSG00000271322, TSPAN6, XKRX, ARMCX4, ARMCX1, ENSG00000204072, ARMCX3, ENSG00000228275, ENSG00000223546, BEX4, BEX2, MORF4L2, ENSG00000231154, ENSG00000289923, TSC22D3, NCBP2L, ENSG00000225728, TMEM164, CAPN6, SERTM2, AL023877.1,
ENSG00000241743, IL13RA2, IL13RA1, ENSG00000250995, STEEP1, UBE2A, SEPTIN6, ENSG00000279601, LOC107985694, UPF3B, ZBTB33, AC002377.1, LOC107985645, MTCO1P53, ENSG00000225689, UTP14A, ENSG00000235189, SLC25A14, ENSG00000290740, STK26, MIR106AHG, NT5DC1P2, ENSG00000223749, MIR424, LINC00629,
CT55P2, ENSG00000277486, ENSG00000198022, MAP7D3, HTATSF1, VGLL1, SNORD61, ZIC3, LINC00632, SLITRK4, RNA5SP517, ENSG00000176289, AC244197.2, MIR2114, MAMLD1, MTM1, LOC124905237, ZNF185, ENSG00000260081, CCNQ, DUSP9, IDH3G, SSR4, HCFC1-AS1, MIR3202-1,
MIR3202-2, MECP2, EMD, RPL10, AC245140.2, TAFAZZIN, LAGE3, DKC1, CMC4, BRCC3, MTCP1, VBP1, RPS4Y1, AC006040.1, EIF1AY, TTTY10
